Organism: Homo sapiens
Source: TransmiR v3, ChIP-seq

Level 1: binding at a predicted promoter (3):
hsa-mir-10396a hsa-mir-12136 hsa-mir-3648-2

Transcription factor: PGBD5 (piggyBac transposable element derived 5)
